Set: Osteopontin Signaling(Homo sapiens)
Species: Homo sapiens
Database: Harmonizome dataset WikiPathways Pathways 2014
Link: http://www.wikipathways.org/instance/WP1434_r78545
Set type: pathway

Genes (12):
- CHUK (component of inhibitor of nuclear factor kappa B kinase complex)
- MMP9 (matrix metallopeptidase 9)
- NFKB1 (nuclear factor kappa B subunit 1)
- ITGAV (integrin subunit alpha V)
- MAPK3 (mitogen-activated protein kinase 3)
- SPP1 (secreted phosphoprotein 1)
- ITGB3 (integrin subunit beta 3)
- MAP2K1 (mitogen-activated protein kinase kinase 1)
- PLAU (plasminogen activator, urokinase)
- RELA (RELA proto-oncogene, NF-kB subunit)
- MAPK1 (mitogen-activated protein kinase 1)
- IKBKB (inhibitor of nuclear factor kappa B kinase subunit beta)
